GO term: purine ribonucleotide biosynthetic process
Species: Homo sapiens
Database: Gene Ontology annotations
Description: The chemical reactions and pathways resulting in the formation of a purine ribonucleotide, a compound consisting of ribonucleoside (a purine base linked to a ribose sugar) esterified with a phosphate group at either the 3' or 5'-hydroxyl group of the sugar.
Identifier: GO:0009152
Synonyms: purine ribonucleotide anabolism; purine ribonucleotide biosynthesis; purine ribonucleotide formation; purine ribonucleotide synthesis
Parent terms: is a purine nucleotide biosynthetic process; is a purine ribonucleotide metabolic process; is a ribonucleotide biosynthetic process
Child terms with annotated genes: AMP biosynthetic process (13); cAMP biosynthetic process (13); ADP biosynthetic process (6); GMP biosynthetic process (15); cGMP biosynthetic process (13); GTP biosynthetic process (10); IMP biosynthetic process (11); ATP biosynthetic process (80); ITP biosynthetic process (2); GDP biosynthetic process (1); 3'-phosphoadenosine 5'-phosphosulfate biosynthetic process (2); XMP biosynthetic process (8); purine ribonucleotide salvage (9)
Aspect: biological process
Evidence codes: IEA electronic annotation

Genes annotated directly (1):
- ADSL (adenylosuccinate lyase): involved in, IEA

Further genes annotated to more specific terms (140):
NME6 ATP5MC1 MT-ATP8 NDUFB11 NDUFC1 NDUFV2 PAPSS1 ATP5PO NDUFV1 NDUFS7 NDUFA5 MIMS2 LDHC MT-ND5 ADCY1 NME9 ATP5MGL ADA MT-ND4L ATP5F1A ADK AK5 MT-ND2 NDUFS3 AMPD3
ATP5F1D ATP5MJ NDUFA3 NDUFA10 GUCY1A1 HPRT1 SDHB NPR1 ADCY10 AK3 IMPDH2 ALDOA NME3 PFAS NDUFS4 AK1 ATP5MC2 GUK1 NDUFB1 NDUFS1 ATP5F1B GUCY1B1 ATP5PB NDUFA9 SLC25A13
SDHA NDUFB4 NDUFB2 NDUFB10 NDUFB8 PAICS ADCY3 NDUFV3 SDHC ATP6V0C NTSR1 NME7 PAPSS2 ATP5MK MT-ATP6 ADSS2 GUCY2F NPR2 STOML2 NDUFS8 IMPDH1 NDUFA7 NDUFAB1 NDUFA12 ATIC
ATP5MG PRKAG2 NME5 NPPC NDUFA6 NDUFS5 NDUFC2 ADCYAP1R1 NDUFB6 ATP5MC3 NME4 GUCY2D ADCY9 NDUFA2 NDUFB7 MT-ND4 GMPS ATP5MF ADCY7 GART ATP5F1E ADCY8 APRT NDUFB3 NME2
AMPD2 EDNRB NUDT2 AK2 NDUFA1 NME1 TGFB1 ATP5PD ATP5F1C AK4 NDUFA8 ATP5ME VPS9D1 ADCY5 NPPB ADSS1 ATP5PF MT-ND1 NDUFS2 NDUFB9 GUCY2C GUCY1A2 MT-ND3 GUCY1B2 NDUFB5
NDUFA11 SDHD ADCY2 NPPA AMPD1 ADCY6 ADCY4 MT-ND6 NDUFA13 AK4P3 PPAT ATP5F1EP2 COX11 NDUFS6 CARTPT
